Organism: Homo sapiens
Source: MSigDB 2026.2.Hs, GO biological process

Members (8):
- ABCA2 (ATP binding cassette subfamily A member 2)
- ANXA2 (annexin A2)
- LDLR (low density lipoprotein receptor)
- LDLRAP1 (low density lipoprotein receptor adaptor protein 1)
- MIR17 (microRNA 17)
- MIR185 (microRNA 185)
- MIR27B (microRNA 27b)
- PCSK9 (proprotein convertase subtilisin/kexin type 9)

Set: GOBP_RECEPTOR_MEDIATED_ENDOCYTOSIS_INVOLVED_IN_CHOLESTEROL_TRANSPORT
receptor-mediated endocytosis involved in cholesterol transport
Exact source: GO:0090118
